DANTROLENE SODIUM
Homo sapiens, DSigDB

Evidence: PubChem bioassay activity

Targets (3):
- MAPT (microtubule associated protein tau): Potency 10.0 uM
- SLC5A7 (solute carrier family 5 member 7)
- HCRTR1 (hypocretin receptor 1)
